Transcription factor: Nfat5 (nuclear factor of activated T cells 5)
Species: Mus musculus
Database: DoRothEA, low-confidence levels D and E
Confidence scale: A (highest, curated) to E (lowest, predicted from motifs or co-expression)

Confidence D, negative mode of regulation (1):
Ccl2

Confidence D, positive mode of regulation (13):
Cyp3a11, Cyp3a25, Cyp3a16, Cyp3a57, Ltb, Lcn2, Cyp3a13, Cyp3a41b, Tnf, S100a4, Cyp3a59, Cyp3a41a, Cyp3a44
